Organism: Homo sapiens
Source: miEAA, GO Annotations indirect mature

microRNAs (33):
- hsa-miR-197-3p
- hsa-miR-532-5p
- hsa-miR-1266-5p
- hsa-miR-193b-3p
- hsa-miR-1255a
- hsa-miR-1255b-5p
- hsa-miR-6776-3p
- hsa-miR-3682-3p
- hsa-miR-498-5p
- hsa-miR-4323
- hsa-miR-4733-3p
- hsa-miR-4712-3p
- hsa-miR-206
- hsa-miR-1207-5p
- hsa-miR-143-3p
- hsa-miR-3620-3p
- hsa-miR-1182
- hsa-miR-512-5p
- hsa-miR-7112-3p
- hsa-miR-335-5p
- hsa-miR-4770
- hsa-miR-181a-5p
- hsa-miR-1226-3p
- hsa-miR-6088
- hsa-miR-422a
- hsa-miR-346
- hsa-miR-4758-3p
- hsa-miR-6740-3p
- hsa-miR-3605-5p
- hsa-miR-3064-5p
- hsa-miR-3161
- hsa-miR-138-5p
- hsa-miR-6760-3p

microRNA set: RNA-templated transcription (GO:0001172)
